# translational initiation

Organism: Xenopus tropicalis
Source: Gene Ontology annotations
Aspect: biological process
Evidence codes: IBA biological aspect of ancestor; IEA electronic annotation; ISS sequence or structural similarity

The process preceding formation of the peptide bond between the first two amino acids of a protein. This includes the formation of a complex of the ribosome, mRNA or circRNA, and an initiation complex that contains the first aminoacyl-tRNA.

Genes annotated directly (4):
- eif3g (eukaryotic translation initiation factor 3 subunit G): acts upstream of or within, ISS; IEA | involved in, IBA
- eif3k (eukaryotic translation initiation factor 3 subunit K): acts upstream of or within, ISS; IEA
- eif3i (eukaryotic translation initiation factor 3 subunit I): acts upstream of or within, ISS
- eif3c (eukaryotic translation initiation factor 3 subunit C): acts upstream of or within, IEA; ISS | involved in, IBA

Genes annotated directly: acts upstream of or within, IEA (12):
denr, dhx29, eif1, eif1ad, eif1ax, eif1b, eif2d, eif2s2, eif5, eif6, mtif2, mtif3

Genes annotated directly: acts upstream of or within, ISS | involved in, IBA (4):
- eif3d (eukaryotic translation initiation factor 3 subunit D)
- eif3e (eukaryotic translation initiation factor 3 subunit E)
- eif3h (eukaryotic translation initiation factor 3 subunit H)
- eif3l (eukaryotic translation initiation factor 3 subunit L)

Genes annotated directly: acts upstream of or within, IEA | involved in, IBA (9):
- eif4e (eukaryotic translation initiation factor 4E)
- eif3b (eukaryotic translation initiation factor 3 subunit B)
- MGC89871
- eif4e2 (eukaryotic translation initiation factor 4E family member 2)
- eif4e3 (eukaryotic translation initiation factor 4E family member 3)
- eif3f (eukaryotic translation initiation factor 3 subunit F)
- eif4e1b (eukaryotic translation initiation factor 4E family member 1B)
- eif2a (eukaryotic translation initiation factor 2A)
- eif2b1 (eukaryotic translation initiation factor 2B subunit alpha)

Genes annotated directly: involved in, IBA (8):
abce1, eif2b2, eif2s1, eif4g1, eif4g2, eif4g3, eif5b, LOC100491668

Further genes annotated to more specific terms (7):
eif3a mcts1 eif2b3 eif3m eif2s3 eif2b4 eif3j

Identifier: GO:0006413
Synonyms: translation initiation
Parent terms: is a metabolic process; part of translation
Child terms with annotated genes: cytoplasmic translational initiation (21); mitochondrial translational initiation (2)
